Dmap1 (DNA methyltransferase 1-associated protein 1)
Mus musculus, RegNetwork

Targets (25):
- Actb (actin, beta)
- Actl6a (actin-like 6A)
- Actr6 (ARP6 actin-related protein 6)
- Bmi1 (Bmi1 proto-oncogene, polycomb ring finger)
- Brd8 (bromodomain containing 8)
- C80913
- Daxx (Fas death domain-associated protein)
- Dnmt1 (DNA methyltransferase 1)
- Ep400 (E1A binding protein p400)
- Epc1 (enhancer of polycomb homolog 1)
- Epc2 (enhancer of polycomb homolog 2)
- Esrrb (estrogen related receptor, beta)
- Foxp3 (forkhead box P3)
- Hdac2 (histone deacetylase 2)
- Ing3 (inhibitor of growth family, member 3)
- Kat5 (K(lysine) acetyltransferase 5)
- Meaf6 (MYST/Esa1-associated factor 6)
- Morf4l1 (mortality factor 4 like 1)
- Myc (Myc proto-oncogene, bHLH transcription factor)
- Rnf2 (ring finger protein 2)
- Ruvbl1 (RuvB-like AAA ATPase 1)
- Ruvbl2 (RuvB-like AAA ATPase 2)
- Tfcp2l1 (transcription factor CP2-like 1)
- Vps72 (vacuolar protein sorting 72)
- Yeats4 (YEATS domain containing 4)
